Organism: Homo sapiens
Source: ChEA3 tissue library, urinary
Content: genes co-expressed with the factor in samples of this tissue

Co-expressed genes (300):
CETN2, CFDP1, KGD4, DMAC1, ARL3, PFDN5, COXFA4, IFTAP, NDUFA5, ATP5MG, MRPL32, SNRPB2, EID1, COMMD6, DPY30, RPS23, TAF7, ATP5IF1, UQCRB, ZCRB1, BORCS7, BEX4, EIF1B, BEX2, BEX3,
TMEM126B, CISD1, NSA2, NDUFA12, NDUFB6, RPL22, ATP5MJ, EAPP, CUTA, NDUFB4, SYF2, NDUFC1, MAGEH1, NDUFC2, OCIAD1, HSBP1, ACP1, ATP6V1G1, SKP1, SAP18, SUMO1, TCEAL4, MRPS21, IER3IP1, RPS27A,
HINT1, TCEAL8, PGRMC1, MRPL1, GABARAPL2, C1D, LSM5, TMSB15A, DYNLL1, RPL17, EIF3M, DPCD, SELENOH, OARD1, RPL35A, ENY2, LCMT1, COX7C, PIN4, FKBP3, HIGD2A, NDUFB8, UXT, TBCA, SNRPE,
CDC26, PSMA2, DUT, CHCHD1, NDUFS5, SPCS2, RBIS, SMIM19, SDHAF3, ATP5MC3, ATRAID, NFU1, TOMM6, ATP5MC2, ATP5PF, MPC2, GCSH, HSPE1, SRP14, ALG5, TMA7, DNALI1, FUNDC2, POLR2G, MICU2,
TMEM14C, USP51, COX6C, RPL15, NDUFS3, MRPL50, SMARCE1, PYURF, NDUFA6, SARNP, EIF3K, MRPS35, BLOC1S5, TIMM8B, EBAG9, CAMLG, SMIM20, POLR2K, RPL7, GLOD4, SPIN2B, PRDX6, SVBP, PARK7, TTC1,
NDUFB5, ATP5PB, COX6B1, GSTA4, SUPT4H1, DYNLT1, HPF1, MRPL43, LYSET, PTPMT1, GTF2A2, THYN1, MORN2, RTRAF, UQCRFS1, C11orf58, MTX2, C6orf118, ANAPC13, GUCY1B1, RPL24, BEX1, TCEAL2, TMEM14A, RPS14,
NDUFA8, NFYB, SMIM30, UQCRH, GON7, TSPAN3, UBE2E3, NDUFA7, ZNF830, ST13, IFT57, DYNLT2B, H3-3A, RBX1, SMDT1, RPL26, ATP5F1E, NDUFAF4, NDUFB3, TSG101, RPL11, SEC61B, UQCRQ, RPS25, POLR2J,
EXTL2, NDUFA1, YAE1, MRPS14, RWDD1, LDHB, HDHD2, PTRHD1, CADM1, FAM229B, ATP5PO, ATP5F1C, RPA3, FAU, SF3B5, MRPL11, NDUFB10, LSM3, MRPL16, IFT52, COA4, GTF3C6, SELENOK, ZBED11, NDUFAB1,
TMEM60, COX4I1, EDF1, UFSP2, NIPSNAP1, CFAP36, SMIM10L1, SEC11A, CCDC25, MORF4L1, COX7A2L, RPL31, SOST, MRPL21, TSPAN12, MFF, FAM32A, SF3B6, WDR83OS, GPX7, XPA, NIPSNAP2, SNRPF, NUDT16L1, COX5B,
RPL36AL, COA3, ACAA2, PHPT1, CAMTA1, RPL41, ATP6V1G2, TMEM126A, NDUFB9, COMMD10, IGBP1, CAAP1, ISCA2, RBP1, ARL14EP, DCTN3, MAGEF1, ANAPC11, TCEAL9, RAMP2, VPS29, RPS12, STRADB, DDAH2, MRFAP1L1,
RPL26L1, NDUFA2, RPS13, ID2, PSMA4, NME5, MRPL13, ATP5ME, SUB1, TXN2, HMGB1, TRMT112, OSTC, SUMO2, ZCCHC10, UBL5, AMZ2P1, DCTN6, DKKL1, PET100, TCEAL7, TMEM223, NEDD8, RWDD4, ORMDL1,
RSL24D1, DAD1, ERH, PMPCB, FAM162A, PTN, BSCL2, C19orf53, ARL1, GINM1, TMEM70, JAGN1, RBM22, ACTR10, CIAO2A, MAGED2, PSMB6, MALSU1, CIAO2B, NDUFS6, ATXN7L3B, COMMD2, ALKBH7, ZNF22, MRPL22

Transcription factor: HMGN3 (high mobility group nucleosomal binding domain 3)
